GO term: U4atac snRNA binding
Species: Homo sapiens
Database: Gene Ontology annotations
Description: Binding to a U4atac small nuclear RNA (U4atac snRNA).
Identifier: GO:0030622
Parent terms: is a snRNA binding
Aspect: molecular function
Evidence codes: IDA direct assay; IEA electronic annotation

Genes annotated directly (4):
- GEMIN5 (gem nuclear organelle associated protein 5): enables, IDA PMID:20513430
- LOC105375683 (uncharacterized LOC105375683): enables, IEA
- PRPF31 (pre-mRNA processing factor 31): enables, IDA PMID:16857676; IDA PMID:21784869
- SNU13 (small nuclear ribonucleoprotein 13): enables, IDA PMID:16857676; IDA PMID:21784869

Complexes and other annotated entities (16):
- HSALNT0022287: enables, IEA
- HSALNT0055046: enables, IEA
- HSALNT0089912: enables, IEA
- HSALNT0130220: enables, IEA
- HSALNT0141096: enables, IEA
- HSALNT0141097: enables, IEA
- HSALNT0190576: enables, IEA
- HSALNT0210627: enables, IEA
- HSALNT0248657: enables, IEA
- HSALNT0389305: enables, IEA
- HSALNT0389306: enables, IEA
- HSALNT0390214: enables, IEA
- non-protein coding lnc-MARC1-3:1: enables, IEA
- non-protein coding lnc-MARC1-3:2: enables, IEA
- non-protein coding lnc-RPRML-1:4: enables, IEA
- novel transcript: enables, IEA
